# JUN

Organism: Homo sapiens
Source: miEAA, TransmiR Transcription factors precursor

microRNAs (693):
hsa-mir-6876 hsa-mir-6773 hsa-mir-4653 hsa-mir-10523 hsa-mir-598 hsa-mir-194-1 hsa-mir-640 hsa-mir-1284 hsa-mir-4646 hsa-mir-6733 hsa-mir-6824 hsa-mir-2116 hsa-mir-4284 hsa-mir-7850 hsa-mir-4727 hsa-mir-208b hsa-mir-4667 hsa-mir-8055 hsa-mir-3156-2 hsa-mir-718 hsa-mir-1291 hsa-mir-7113 hsa-mir-4736 hsa-mir-4298 hsa-mir-4276
hsa-mir-4517 hsa-mir-10393 hsa-mir-125b-2 hsa-mir-141 hsa-mir-6872 hsa-mir-8075 hsa-mir-1290 hsa-mir-22 hsa-mir-6756 hsa-mir-93 hsa-mir-11401 hsa-mir-6748 hsa-mir-6749 hsa-mir-4515 hsa-mir-146a hsa-mir-4260 hsa-mir-6516 hsa-mir-325 hsa-mir-609 hsa-mir-6758 hsa-mir-4716 hsa-mir-1225 hsa-mir-6859-1 hsa-mir-4489 hsa-mir-6806
hsa-mir-937 hsa-mir-4512 hsa-mir-3157 hsa-mir-1208 hsa-mir-548s hsa-mir-221 hsa-mir-614 hsa-mir-4749 hsa-mir-6755 hsa-mir-2355 hsa-mir-3657 hsa-mir-7106 hsa-mir-3153 hsa-mir-4324 hsa-mir-583 hsa-mir-5571 hsa-mir-4756 hsa-mir-496 hsa-mir-203a hsa-mir-6729 hsa-mir-6854 hsa-mir-3130-2 hsa-mir-3159 hsa-mir-6829 hsa-mir-548v
hsa-mir-6827 hsa-mir-222 hsa-mir-1537 hsa-mir-4773-1 hsa-mir-635 hsa-mir-6871 hsa-mir-6794 hsa-mir-3691 hsa-mir-3160-1 hsa-mir-3922 hsa-mir-2278 hsa-mir-3184 hsa-mir-4999 hsa-mir-8089 hsa-mir-648 hsa-mir-4310 hsa-mir-5008 hsa-mir-125a hsa-mir-4639 hsa-mir-100 hsa-mir-4458 hsa-mir-589 hsa-mir-5700 hsa-mir-9898 hsa-mir-4785
hsa-mir-4709 hsa-mir-5047 hsa-mir-6743 hsa-mir-3973 hsa-mir-3655 hsa-mir-3138 hsa-mir-4695 hsa-mir-6783 hsa-mir-6879 hsa-mir-127 hsa-mir-4678 hsa-mir-6866 hsa-mir-2467 hsa-mir-6728 hsa-mir-4522 hsa-mir-218-1 hsa-mir-7161 hsa-mir-1178 hsa-mir-326 hsa-mir-4425 hsa-mir-1200 hsa-mir-339 hsa-mir-4721 hsa-mir-4729 hsa-mir-3119-2
hsa-mir-877 hsa-mir-6831 hsa-mir-4483 hsa-mir-3127 hsa-mir-6081 hsa-mir-466 hsa-mir-6738 hsa-mir-12116 hsa-mir-6807 hsa-mir-544a hsa-mir-3934 hsa-mir-6821 hsa-mir-7973-1 hsa-mir-154 hsa-mir-1226 hsa-mir-29b-2 hsa-mir-4723 hsa-mir-135b hsa-mir-7160 hsa-mir-8076 hsa-mir-4448 hsa-mir-4720 hsa-mir-1302-9 hsa-mir-4254 hsa-mir-320a
hsa-mir-1288 hsa-mir-548q hsa-mir-7846 hsa-mir-31 hsa-mir-7976 hsa-mir-1303 hsa-mir-3529 hsa-mir-4685 hsa-mir-20a hsa-mir-429 hsa-mir-4450 hsa-mir-486-1 hsa-mir-4451 hsa-mir-10399 hsa-mir-3688-2 hsa-mir-6079 hsa-mir-6892 hsa-mir-4282 hsa-mir-4684 hsa-mir-4441 hsa-mir-3658 hsa-mir-5191 hsa-mir-7853 hsa-mir-1302-5 hsa-mir-23a
hsa-mir-103a-1 hsa-mir-5010 hsa-mir-454 hsa-mir-3926-1 hsa-mir-7845 hsa-mir-3156-1 hsa-mir-216a hsa-mir-4804 hsa-mir-5681a hsa-mir-6771 hsa-mir-4769 hsa-mir-548u hsa-mir-889 hsa-mir-1287 hsa-mir-6811 hsa-mir-27a hsa-mir-8086 hsa-mir-5583-1 hsa-mir-1207 hsa-mir-619 hsa-mir-4655 hsa-mir-1256 hsa-mir-2909 hsa-mir-938 hsa-mir-6747
hsa-mir-30b hsa-mir-6825 hsa-mir-6782 hsa-mir-33b hsa-mir-4753 hsa-mir-3194 hsa-mir-378j hsa-mir-28 hsa-mir-4510 hsa-mir-3936 hsa-mir-1245a hsa-mir-6777 hsa-mir-555 hsa-mir-125b-1 hsa-mir-6510 hsa-mir-1294 hsa-mir-548g hsa-mir-1914 hsa-mir-6513 hsa-mir-6759 hsa-mir-6805 hsa-mir-591 hsa-mir-12117 hsa-mir-3180-4 hsa-mir-3614
hsa-mir-8082 hsa-mir-4755 hsa-mir-711 hsa-mir-6853 hsa-mir-587 hsa-mir-1185-1 hsa-mir-3188 hsa-mir-7114 hsa-mir-1539 hsa-mir-4513 hsa-mir-3183 hsa-mir-5684 hsa-mir-1249 hsa-mir-6803 hsa-mir-3164 hsa-mir-409 hsa-mir-144 hsa-mir-3176 hsa-mir-10526 hsa-mir-6757 hsa-mir-101-2 hsa-mir-139 hsa-mir-604 hsa-mir-412 hsa-mir-7156
hsa-mir-200c hsa-mir-6763 hsa-mir-5587 hsa-mir-3178 hsa-mir-6737 hsa-mir-212 hsa-mir-3618 hsa-mir-4420 hsa-mir-3142 hsa-mir-4691 hsa-mir-4761 hsa-mir-935 hsa-mir-7849 hsa-mir-616 hsa-mir-6750 hsa-mir-6752 hsa-mir-3116-1 hsa-mir-155 hsa-mir-6511a-1 hsa-mir-6125 hsa-mir-6072 hsa-mir-3654 hsa-mir-6878 hsa-mir-12115 hsa-mir-3180-1
hsa-mir-4499 hsa-mir-6816 hsa-mir-6832 hsa-mir-6073 hsa-mir-4435-2 hsa-mir-4435-1 hsa-mir-3611 hsa-mir-3198-2 hsa-mir-8073 hsa-mir-541 hsa-mir-126 hsa-mir-137 hsa-mir-3121 hsa-mir-4440 hsa-mir-4700 hsa-mir-1180 hsa-mir-6745 hsa-mir-151a hsa-mir-21 hsa-mir-586 hsa-mir-3926-2 hsa-mir-3660 hsa-mir-8067 hsa-mir-4658 hsa-mir-5009
hsa-mir-3909 hsa-mir-8085 hsa-mir-626 hsa-mir-3158-1 hsa-mir-4275 hsa-mir-5696 hsa-mir-10525 hsa-mir-33a hsa-mir-629 hsa-mir-548e hsa-mir-6090 hsa-mir-410 hsa-mir-1285-1 hsa-mir-7155 hsa-mir-597 hsa-mir-3175 hsa-mir-1306 hsa-mir-663a hsa-mir-489 hsa-mir-6867 hsa-mir-6865 hsa-mir-17 hsa-mir-6784 hsa-mir-10396a hsa-mir-4530
hsa-mir-3167 hsa-mir-145 hsa-mir-425 hsa-mir-4751 hsa-mir-7107 hsa-mir-149 hsa-mir-6835 hsa-mir-1228 hsa-let-7a-2 hsa-mir-605 hsa-mir-4748 hsa-mir-4669 hsa-mir-6511b-1 hsa-mir-2110 hsa-mir-4479 hsa-mir-551b hsa-mir-548k hsa-mir-3134 hsa-mir-647 hsa-mir-7111 hsa-mir-4665 hsa-mir-4471 hsa-mir-143 hsa-mir-3913-2 hsa-mir-1293
hsa-mir-671 hsa-mir-3140 hsa-mir-6856 hsa-mir-548aq hsa-mir-1302-2 hsa-mir-499a hsa-mir-3681 hsa-mir-1302-10 hsa-let-7i hsa-mir-6875 hsa-mir-6852 hsa-mir-1185-2 hsa-mir-3196 hsa-mir-4706 hsa-mir-3190 hsa-mir-3661 hsa-mir-24-1 hsa-mir-6732 hsa-mir-940 hsa-mir-19b-1 hsa-mir-6785 hsa-mir-30d hsa-mir-4307 hsa-mir-4521 hsa-mir-627
hsa-let-7g hsa-mir-6859-3 hsa-mir-4676 hsa-mir-10392 hsa-mir-12118 hsa-mir-106b hsa-mir-6504 hsa-mir-4644 hsa-mir-6789 hsa-mir-639 hsa-mir-4258 hsa-mir-3191 hsa-mir-6843 hsa-mir-636 hsa-mir-942 hsa-mir-4733 hsa-mir-4659b hsa-mir-4796 hsa-mir-4295 hsa-mir-9986 hsa-mir-1972-2 hsa-mir-548l hsa-mir-761 hsa-mir-4688 hsa-mir-3193
hsa-mir-569 hsa-mir-190a hsa-mir-487b hsa-mir-548f-5 hsa-mir-4496 hsa-mir-6760 hsa-mir-4690 hsa-mir-548at hsa-mir-637 hsa-mir-4439 hsa-mir-24-2 hsa-mir-1972-1 hsa-mir-497 hsa-mir-7-3 hsa-mir-656 hsa-mir-1909 hsa-mir-4296 hsa-mir-18b hsa-mir-7151 hsa-mir-4263 hsa-mir-224 hsa-mir-7855 hsa-mir-6751 hsa-mir-320c-2 hsa-mir-5087
hsa-mir-584 hsa-mir-99a hsa-mir-378a hsa-mir-219a-1 hsa-mir-3202-1 hsa-mir-593 hsa-mir-3162 hsa-mir-1183 hsa-mir-4289 hsa-mir-4663 hsa-mir-661 hsa-mir-19a hsa-mir-6791 hsa-mir-1910 hsa-mir-7856 hsa-mir-377 hsa-mir-6768 hsa-mir-12136 hsa-mir-3651 hsa-mir-649 hsa-mir-612 hsa-mir-4463 hsa-mir-6506 hsa-mir-3180-3 hsa-mir-4511
hsa-mir-544b hsa-mir-3064 hsa-mir-3174 hsa-mir-29c hsa-mir-197 hsa-mir-4750 hsa-mir-5094 hsa-mir-27b hsa-mir-138-1 hsa-mir-539 hsa-mir-1243 hsa-mir-6796 hsa-mir-6786 hsa-mir-12122 hsa-mir-6770-3 hsa-mir-4290 hsa-mir-132 hsa-mir-4329 hsa-mir-320b-2 hsa-mir-580 hsa-mir-5694 hsa-mir-210 hsa-mir-7848 hsa-mir-4642 hsa-mir-96
hsa-mir-3677 hsa-mir-7854 hsa-mir-4732 hsa-mir-7844 hsa-mir-4280 hsa-mir-12133 hsa-mir-1281 hsa-mir-6840 hsa-mir-590 hsa-mir-6769a hsa-mir-3117 hsa-mir-1292 hsa-mir-6870 hsa-mir-4782 hsa-mir-6799 hsa-mir-3662 hsa-mir-4651 hsa-mir-4645 hsa-mir-1227 hsa-mir-6874 hsa-mir-548z hsa-mir-200a hsa-mir-4304 hsa-mir-423 hsa-mir-588
hsa-mir-1236 hsa-mir-4715 hsa-mir-184 hsa-mir-6739 hsa-mir-4744 hsa-mir-1245b hsa-mir-12119 hsa-mir-6828 hsa-mir-4745 hsa-mir-5197 hsa-mir-6814 hsa-mir-548o-2 hsa-mir-5585 hsa-mir-3126 hsa-mir-4257 hsa-mir-183 hsa-mir-6836 hsa-mir-6165 hsa-mir-576 hsa-mir-6860 hsa-mir-6817 hsa-mir-653 hsa-mir-1255b-2 hsa-mir-3143 hsa-mir-3133
hsa-mir-8064 hsa-mir-6775 hsa-mir-30e hsa-mir-6753 hsa-mir-6133 hsa-mir-554 hsa-mir-7705 hsa-mir-5702 hsa-mir-7112 hsa-mir-6862-2 hsa-mir-181d hsa-mir-5189 hsa-mir-3180-2 hsa-mir-1538 hsa-mir-23b hsa-mir-620 hsa-mir-624 hsa-mir-641 hsa-mir-6772 hsa-mir-191 hsa-mir-200b hsa-mir-7150 hsa-mir-335 hsa-mir-1302-11 hsa-mir-1304
hsa-mir-3913-1 hsa-mir-3180-5 hsa-mir-4793 hsa-mir-4470 hsa-mir-4506 hsa-mir-4485 hsa-mir-4724 hsa-mir-4261 hsa-mir-5004 hsa-mir-6770-1 hsa-mir-6889 hsa-mir-5698 hsa-mir-12127 hsa-mir-760 hsa-mir-18a hsa-mir-6823 hsa-mir-324 hsa-mir-6883 hsa-mir-630 hsa-mir-3163 hsa-mir-6864 hsa-mir-6730 hsa-mir-1302-7 hsa-mir-369 hsa-mir-4519
hsa-mir-4779 hsa-mir-6754 hsa-mir-2276 hsa-mir-6132 hsa-mir-3945 hsa-mir-621 hsa-mir-7974 hsa-mir-568 hsa-mir-6766 hsa-mir-4728 hsa-mir-6809 hsa-mir-579 hsa-mir-6862-1 hsa-mir-5088 hsa-mir-301a hsa-mir-6776 hsa-mir-5690 hsa-mir-6124 hsa-mir-3675 hsa-mir-3136 hsa-mir-628 hsa-mir-3177 hsa-mir-181c hsa-mir-4757 hsa-mir-6804
hsa-mir-195 hsa-mir-6886 hsa-mir-6715a hsa-mir-3155a hsa-mir-6070 hsa-mir-381 hsa-let-7c hsa-mir-7109 hsa-mir-1322 hsa-mir-30a hsa-mir-936 hsa-let-7e hsa-mir-6731 hsa-mir-215 hsa-mir-4800 hsa-mir-182 hsa-mir-1278 hsa-mir-6515 hsa-mir-5582 hsa-mir-3652 hsa-mir-6761 hsa-mir-1908 hsa-mir-6512 hsa-mir-6762 hsa-mir-4657
hsa-mir-7847 hsa-mir-623 hsa-mir-4449 hsa-mir-6529 hsa-mir-3646 hsa-mir-581 hsa-mir-3648-2 hsa-mir-4703 hsa-mir-601 hsa-mir-655 hsa-mir-4781 hsa-mir-5706 hsa-mir-6802 hsa-mir-3667 hsa-mir-4660 hsa-mir-874 hsa-mir-5188 hsa-mir-92a-1 hsa-mir-6848 hsa-mir-99b hsa-mir-548a-2 hsa-mir-6844 hsa-mir-3189 hsa-mir-4315-2 hsa-mir-30c-1
hsa-mir-2682 hsa-mir-331 hsa-mir-7977 hsa-mir-1181 hsa-mir-4503 hsa-mir-6838 hsa-mir-11399 hsa-mir-3925 hsa-mir-4738 hsa-mir-25 hsa-mir-4453 hsa-mir-548c hsa-mir-3915 hsa-mir-3165 hsa-mir-4444-1 hsa-mir-4758 hsa-mir-451a hsa-mir-4648 hsa-mir-551a hsa-mir-3942 hsa-mir-6797 hsa-mir-4710 hsa-mir-2117 hsa-mir-933 hsa-mir-1237
hsa-mir-4787 hsa-mir-558 hsa-mir-5695 hsa-mir-4799 hsa-mir-3122 hsa-mir-4640 hsa-mir-3650 hsa-mir-6508 hsa-mir-4666a hsa-mir-4743 hsa-mir-6801 hsa-mir-4434 hsa-mir-548d-1 hsa-mir-3148 hsa-mir-1277 hsa-mir-3156-3 hsa-mir-6850 hsa-mir-4523
